Organism: Danio rerio
Source: Gene Ontology annotations
Aspect: cellular component
Evidence codes: EXP inferred from experiment; IBA biological aspect of ancestor; IEA electronic annotation; ISS sequence or structural similarity

Genes annotated directly (8):
- mfsd1 (major facilitator superfamily domain containing 1): is active in, ISS | located in, ISS; IEA
- lamtor4: is active in, ISS
- lamtor3: is active in, ISS
- slc38a9 (solute carrier family 38 member 9): is active in, IBA | located in, ISS; IEA; ISS PMID:29872228
- meak7 (MTOR associated protein, eak-7 homolog): located in, ISS
- hspa8 (heat shock protein 8): is active in, ISS | located in, ISS; IEA
- lamtor2: is active in, ISS | located in, ISS; IEA
- plaat1 (phospholipase A and acyltransferase 1): located in, EXP PMID:33854238; IEA

Genes annotated directly: is active in, IBA (26):
atp6v1ab b2m b2ml clcn5a clcn6 depdc5 hps6 lamp5 laptm4a laptm5 mcoln1a mcoln3a mcoln3b mhc2d4b mhc2d8.35a1 mhc2d8.35b2 mhc2d8.46a mhc2dbb mhc2dga mhc2dhb scarb2b tmem106a tmem44 tmem79a tmem79b
zmp:0000001006

Genes annotated directly: located in, IEA (68):
- abca2 (ATP binding cassette subfamily A member 2)
- abca5 (ATP binding cassette subfamily A member 5)
- abcb6a (ATP binding cassette subfamily B member 6 (LAN blood group) a)
- abcb6b (ATP binding cassette subfamily B member 6 (LAN blood group) b)
- abcb9 (ATP binding cassette subfamily B member 9)
- abhd6a (abhydrolase domain containing 6, acylglycerol lipase a)
- abhd6b (abhydrolase domain containing 6, acylglycerol lipase b)
- ap5m1 (adaptor related protein complex 5 subunit mu 1)
- atp6ap2 (ATPase H+ transporting accessory protein 2)
- bri3 (brain protein I3)
- ccz1 (CCZ1 vacuolar protein trafficking and biogenesis associated)
- cd68 (CD68 molecule)
- cubn (cubilin (intrinsic factor-cobalamin receptor))
- cyb561a3b (cytochrome b561 family, member A3b)
- eva1ab (eva-1 homolog A, regulator of programmed cell death b)
- fnip1 (folliculin interacting protein 1)
- fnip2 (folliculin interacting protein 2)
- gaa (alpha glucosidase)
- gba1 (glucosylceramidase beta 1)
- gpr137bb (G protein-coupled receptor 137Bb)
- gpr143 (G protein-coupled receptor 143)
- itm2cb
- kcnk6 (potassium two pore domain channel subfamily K member 6)
- lamp2
- lamp3
- litafd (LITAF domain containing)
- mapkap1 (MAPK associated protein 1)
- marchf1 (membrane-associated ring finger (C3HC4) 1)
- marchf8 (membrane-associated ring finger (C3HC4) 8)
- mtor (mechanistic target of rapamycin kinase)
- osbpl10a (oxysterol binding protein-like 10a)
- osbpl10b (oxysterol binding protein-like 10b)
- osbpl11 (oxysterol binding protein-like 11)
- plekhm1 (pleckstrin homology and RUN domain containing M1)
- rab44 (RAB44, member RAS oncogene family)
- rnf167 (ring finger protein 167)
- rragcb (Ras-related GTP binding Cb)
- rragd (ras-related GTP binding D)
- sar1aa (secretion associated, Ras related GTPase 1Aa)
- si:ch1073-513e17.1 (si:ch1073-513e17.1)
- si:ch211-202h22.7 (si:ch211-202h22.7)
- si:ch211-202h22.8 (si:ch211-202h22.8)
- si:ch211-202h22.9 (si:ch211-202h22.9)
- si:dkeyp-75b4.8 (si:dkeyp-75b4.8)
- slc11a2 (solute carrier family 11 member 2)
- slc15a4 (solute carrier family 15 member 4)
- slc17a5 (solute carrier family 17 member 5)
- slc17a9a (solute carrier family 17 member 9a)
- slc2a6 (solute carrier family 2 member 6)
- slc30a2 (solute carrier family 30 member 2)
- slc30a4 (solute carrier family 30 member 4)
- slc37a3 (solute carrier family 37 member 3)
- slc7a11 (solute carrier family 7 member 11)
- slc7a14a (solute carrier family 7 member 14a)
- snapin (SNAP associated protein)
- sort1b (sortilin 1b)
- spag9a (sperm associated antigen 9a)
- spag9b (sperm associated antigen 9b)
- spns1 (SPNS lysolipid transporter 1, lysophospholipid)
- syt7a (synaptotagmin VIIa)
- syt7b (synaptotagmin VIIb)
- tmem9 (transmembrane protein 9)
- tsc2 (TSC complex subunit 2)
- tspan1 (tetraspanin 1)
- tspan34b (tetraspanin 34b)
- vopp1a (VOPP1 WW domain binding protein a)
- vopp1b (VOPP1 WW domain binding protein b)
- vps33a (VPS33A core subunit of CORVET and HOPS complexes)

Genes annotated directly: located in, ISS; IEA (31):
vps33b, wdr24, seh1l, p2rx4a, zgc:91968, glmp, litaf, borcs5, slc39a14, znrf2b, marchf2, tmem175, rnf152, snx14, mlst8, borcs8, tmem163a, tbc1d7, tmem163b, sort1a, slc38a7, slc12a9, kxd1, vps18, vps41,
borcs7, wdr81, atraid, mios, kics2, tmem45b

Genes annotated directly: is active in, IBA | located in, ISS; IEA (9):
- arl8ba (ARF like GTPase 8Ba)
- atp6v0d1 (ATPase H+ transporting V0 subunit d1)
- cyb561a3a (cytochrome b561 family, member A3a)
- gpr137ba (G protein-coupled receptor 137Ba)
- lmbrd1 (LMBR1 domain containing 1)
- slc48a1a (solute carrier family 48 member 1a)
- slc48a1b (solute carrier family 48 member 1b)
- tmem106bb (transmembrane protein 106Bb)
- tmem192 (transmembrane protein 192)

Genes annotated directly: is active in, IBA | located in, IEA (17):
- arl8a (ARF like GTPase 8A)
- arl8bb (ARF like GTPase 8Bb)
- clcn3 (Cl-/H+ antiporter 3)
- lamp1b
- lamtor1
- mfsd8 (major facilitator superfamily domain containing 8)
- pip4p1a (phosphatidylinositol-4,5-bisphosphate 4-phosphatase 1a)
- pip4p1b (phosphatidylinositol-4,5-bisphosphate 4-phosphatase 1b)
- pip4p2 (phosphatidylinositol-4,5-bisphosphate 4-phosphatase 2)
- slc46a3 (solute carrier family 46 member 3)
- slc66a1 (solute carrier family 66 member 1)
- sppl2b (signal peptide peptidase like 2B)
- tecpr1a (tectonin beta-propeller repeat containing 1a)
- tmem106ba (transmembrane protein 106Ba)
- tpcn1 (two pore segment channel 1)
- trim23 (tripartite motif containing 23)
- vamp7

Further genes annotated to more specific terms (1):
vps39

GO term: lysosomal membrane
The lipid bilayer surrounding the lysosome and separating its contents from the cell cytoplasm.
Identifier: GO:0005765
Synonyms: lysosome membrane
Parent terms: is a lytic vacuole membrane; part of lysosome
Child terms with annotated genes: cytoplasmic side of lysosomal membrane (6); lysosomal HOPS complex (1)
